Organism: Aspergillus nidulans FGSC A4
Source: Gene Ontology annotations
Aspect: cellular component
Evidence codes: IEA electronic annotation

Genes annotated directly: part of, IEA (8):
ANIA_05606, ANIA_03168, ANIA_07603, ANIA_05083, ANIA_04718, ANIA_03088, ANIA_10305, ANIA_06127

Further genes annotated to more specific terms (1):
ANIA_11332

GO term: proton-transporting V-type ATPase, V0 domain
A protein complex that forms part of a proton-transporting V-type ATPase and mediates proton transport across a membrane. The V0 complex consists of at least four different subunits (a,c,d and e); six or more c subunits form a proton-binding rotor ring.
Identifier: GO:0033179
Parent terms: is a proton-transporting two-sector ATPase complex, proton-transporting domain; part of proton-transporting V-type ATPase complex
Child terms with annotated genes: vacuolar proton-transporting V-type ATPase, V0 domain (6)
